DU 145
Homo sapiens, Enrichr library DepMap CRISPR GeneDependency CellLines 2023

Set type: genes whose CRISPR knockout reduces the fitness of a cancer cell line
Resource: https://depmap.org/

Genes (398):
TROAP, ZZZ3, LGALS9, SLC2A1, CFDP1, KMT2D, ZNRD2, AIFM1, MAL, NR2C2AP, AARS2, TBC1D8, KATNB1, RNF123, FFAR2, UBE2S, DGCR2, PEX1, KRABD5, ALG10, HEMK2, NSRP1, ARHGEF26, MCIDAS, NDUFS3,
NDUFB4, CCDC12, DDX28, ZFC3H1, WDR70, B3GNT2, YPEL1, GPI, ZDHHC8, WDR88, FLII, RTRAF, UBA6, UFC1, RBM10, GMNN, JUN, ERAL1, NAMPT, ARID2, IDH3A, CXCL2, TRNAU1AP, B4GALT3, PFKFB4,
MIX23, ZRANB2, RRP36, SERPIND1, SEPHS2, MRPS35, CAD, UQCRQ, PCED1B, UMPS, METTL17, DHODH, RPE65, MEN1, NRDC, ACTR1B, UBA5, ABHD15, RPL13A, PRRC2A, DCTN1, RPL7L1, MRPL51, COMT, MTF2,
POM121, WAC, THAP5, RRN3, SCG5, SETD2, ARMC5, RPL21, SMG8, UBL4B, RPL23A, CNOT7, CCT8L2, MRPL17, TEFM, ITGAV, CNN2, NCKAP5L, HNF1B, COG6, METTL15, SPRR1B, NDUFV1, MRPL58, TRMT10C,
CBX1, SPAG5, RPL6, CD2BP2, SOS1, CUL4A, MRPS31, KPNA2, TNPO1, DUSP22, COX4I1, GLRX5, INTS4, BCL2L13, LCE2C, PDCD6IP, LARS2, RCC1L, BIRC6, IMPDH2, FOSL1, UTP14A, NACA2, XKR3, PHF23,
CRACDL, REST, LENG8, PDCD5, NDUFA13, KIAA1143, BID, PPA2, USP1, VCL, DPY30, ZFAND5, SLC25A33, AQP7, CLK2, MRPL23, PRDM10, TMT1A, PARD6B, MED16, WDR48, OVGP1, GGNBP2, TRAPPC2L, EIF5B,
EPOP, PTK2, OLFML3, COQ5, TGIF1, TBL1XR1, SAP130, ODF1, PSPC1, SMARCA2, LCE1F, MRPS18B, TUFM, BCL7C, MRPS7, SCYL1, TIPARP, BCS1L, USP18, MRPS17, RHOG, KLHL22, GP1BB, SPTSSA, TIMM17A,
EEF1A1, FBXO42, CAND1, MRPL50, ZNF689, PTBP1, SLC35B2, GPAT2, GOLT1B, NPAS3, DHX30, RSPH9, DCAKD, RTN4IP1, COX6B1, MRPL14, MYBPHL, DNAI7, MBTPS2, IL36B, KRT8, MRPS27, CHD1, MRPL3, LSM14A,
ZNF658, SSBP1, NDUFA2, PSRC1, FAAP24, BAP1, PIK3CB, TADA2A, UBE2A, EIF1AY, RPSA, ANKRD39, ATP5MG, UXS1, ECH1, VTI1B, MANF, CYFIP1, ZNF730, LZTR1, MIPEP, TBC1D10C, KCND3, SMG1, FANCM,
HSD17B10, FCGR1A, EARS2, WNT1, GLMN, RAPGEF1, NDUFA6, ZC3H13, THOC6, RRAGA, VANGL2, RHOF, MED19, GRAP, SSBP3, CYP2F1, TWNK, TSHB, NME6, UFM1, PPP6R3, RHOC, RBM15, SNAP29, ZFP36L1,
TMEM127, ASH2L, FERMT2, MRPS25, DPPA3, MRPL47, CIMAP3, USF2, CHTF8, CUL2, ILK, RNF40, MRPL2, LCMT1, RPS2, NDUFB8, PARS2, EAF1, LAMTOR5, RPL15, COXFA4, GAB4, HNRNPA2B1, COQ2, CYB561D1,
RPS10, NPHS1, ASPM, GGTLC1, ICE2, HAO2, HEXIM1, LAMTOR4, MIP, TEKT4, MTFMT, NPEPPS, NSUN4, SOWAHC, POLR2M, PRPF39, VEZT, TOX4, TRIM9, NFIC, WWTR1, MRPL16, ZBTB39, HECTD1, TUBA3C,
ABCA4, PDCL3, ZSWIM8, EPC1, TLN1, RANBP1, POLR1G, FAR2, RELA, PPTC7, LRP4, ADAM11, PDE8B, CERS2, PYURF, E2F3, C10orf95, SNRPD3, PDSS2, MED24, DDN, MPRIP, CNOT11, MTIF2, LIG3,
WDR36, NDUFS7, PRODH, ORC3, KRTAP21-1, NDUFA9, DNAI3, TSGA10, HAPLN2, NISCH, BET1, CADM4, MED7, WARS2, GJA3, MRPS2, RARS2, COA3, CDK5RAP3, SDHB, ZNF143, STARD7, RPL35A, COA5, TPRKB,
KLHL11, TBX1, UFL1, PRUNE1, EGFR, KCNJ9, ATP23, SLC25A1, TXNDC9, RPL36A, C12orf56, PKP4, PHKG2, SLC25A18, IPPK, NDUFA8, SPECC1L, YWHAZ, CCL7, RNF168, CWC25, ARID5A, PDSS1, MRE11, DICER1,
PALB2, GLI1, DGCR6, NDUFAF3, ECHS1, PRORP, NDUFB1, CACNB3, TMEM11, LMNA, E2F1, CLPP, RPUSD4, CSF1, MRPL24, MTF1, HYDIN, COX5B, QRSL1, RIPK3, CLTCL1, COA7, NRBF2
